Organism: Drosophila melanogaster
Source: FlyEnrichr library GO Biological Process 2018
Set type: genes annotated to a Gene Ontology biological process

Genes (16):
- Delta (delta)
- aop (anterior open)
- emc (extra macrochaetae)
- lola (longitudinals lacking)
- bdg (bedraggled)
- stan (starry night)
- svp (seven up)
- Jra (Jun-related antigen)
- kay (kayak)
- grh (grainy head)
- pnt (pointed)
- fz (frizzled)
- N (Notch)
- Rala (Ras-like protein A)
- nej (nejire)
- scrib (scribble)

Set: R3/R4 cell differentiation (GO:0048056)
